Organism: Caenorhabditis elegans
Source: WormBase anatomy annotations

Genes expressed here (5):
- fozi-1 (Formin-homology and zinc finger domains protein 1): WBPaper00028855
- hlh-8 (Twist-related protein): WBPaper00003174
- let-381 (Forkhead box protein F): WBPaper00036106
- lin-12 (lin-12/Notch intracellular domain): WBPaper00002277
- mls-2 (Homeobox protein mls-2): WBPaper00026712

Structure: M.dlp
post-embryonic cell of pedigree M.dlp
Identifier: WBbt:0007165
Parent terms: is a post-embryonic cell
